Organism: Homo sapiens
Source: Harmonizome dataset TargetScan Predicted Conserved microRNA Targets
Set type: microRNA
Association: target gene-microRNA associations predicted using conserved miRNA seed sequences
Measurement: association by computational motif search

Genes (294):
G3BP2, GPR158, ZNF462, ALOX12, COQ10B, ST8SIA1, DLD, BCL2L2, BIVM, RGS10, DENND1B, PWWP2A, KCNIP1, SFMBT2, LUC7L3, TPM3, SELENOW, GPC1, GALNT7, BRIP1, HTT, MAK16, DCAF7, MEOX1, LHX8,
RDH10, RUNDC3A, NUDT8, SALL1, FAM110A, ZC3H10, SIRAL2, GSS, FOXRED1, DNAJB1, MTUS1, BYSL, SAMD5, KRT71, IP6K2, CDC42SE1, SCMH1, CDK17, BMF, EZR, ACVR1B, RASSF10, MFSD2A, ARHGAP35, TMEM178B,
MEIS1, HTR2C, KIAA0513, NOS1, DHRS3, BTBD7, HTR1D, FSTL3, PRDM16, FLT1, GPR153, ATRN, DLG3, NABP1, ATG7, B4GALT2, XIRP1, ELOVL1, PDE3B, SZT2, OGDHL, TEK, SPRY3, KALRN, DNAJC11,
AGO2, GTPBP1, MLLT6, RAPGEF2, HMGA2, UBE2W, LGALS8, MMP19, EIF4G3, GRM3, ZFHX4, GSK3B, DYNLL1, SCN2B, HNRNPA1, C1QL1, JAG1, HTRA3, SIRT3, NRK, FOXO1, BMPER, NR5A1, BRCA1, KCTD15,
PRSS8, ACVR2A, RFC1, ADCY1, TOB1, CHST11, GRB10, ZFAND5, C11orf58, C8orf44-SGK3, VHL, MEIS2, CAMK1D, SGK3, STAG2, EPHA4, SLC25A3, ETV6, DRP2, KDM5B, ARID5B, HOXC4, PRKAB1, ID3, ARHGAP27,
MBP, RECK, EN2, MGA, NFIB, CELSR3, EPM2AIP1, IGSF9B, SEC62, SOS1, TPT1, NCOA3, ENY2, HM13, SLC1A2, SURF4, ZKSCAN1, VDR, PSIP1, PLA2G4F, KAZN, ESCO1, ARHGAP23, OSBP2, TRAPPC8,
C6orf120, MAP2K4, WDR26, MTCL2, RPL29, MSL2, TMEM44, ZNF384, HIPK3, NFKBID, SLC2A14, SAR1A, ZNF503, PDXDC1, ANKS1A, FABP4, SUV39H1, FZD10, OTUD7B, KCNC4, FBXL20, MAPK1, ZYG11B, PAK2, PITX1,
SYNGR1, ZHX3, SMG1, RIMS3, PAX6, ATRX, KMT2A, DCUN1D1, JPH2, HNRNPA3, DEDD2, CCL21, CDK19, KIF5A, ZBTB18, TRIM39, CNPY3, HLA-B, GNL1, CD80, AICDA, SP7, DCX, CNBP, KLF14,
ANAPC7, TFAP2A, PLA2G15, HMGXB3, RERE, SSR1, SAP30BP, GALNT16, GPCPD1, ERCC4, HECW2, BCORL1, SASH3, TRPS1, KAT7, ZFAND2B, FAM169A, LARP1B, RHOC, KCNJ11, CALR, H2AX, YIPF3, FA2H, CTDNEP1,
PNPLA6, TMEM64, ZC3H11A, DCAF11, RAB35, TRAF4, SMAD3, RBFOX3, PXN, STK40, SMG7, SLC35E1, ERG, ABCF3, XIAP, STEAP2, KCNA6, EFNB1, HDAC7, SOX6, SNAP29, NEO1, WWTR1, PSD3, CRHR1,
LIN52, ACIN1, NUCKS1, ATXN7L3B, WWC2, SPI1, ACACB, ARL4C, MAF, PTPN3, SHISA9, DNAAF9, ZFP3, SYT1, RIN3, VEZF1, LCOR, GAB2, CACNB1, SLC4A7, SF3B3, OTULINL, HIC1, AGPS, SYPL2,
WASF2, MEX3A, PHIP, CNP, ATXN7L3, DOK4, TENM4, ZBTB39, ACVR2B, MECP2, EIF4E3, ANKRD52, SELENOI, SOX12, FMNL3, LARP1, TMEM127, KSR2, IGFBP5

Gene list: hsa-miR-1910
microRNA 1910. microRNAs (miRNAs) are short (20-24 nt) non-coding RNAs that are involved in post-transcriptional regulation of gene expression in multicellular organisms by affecting both the stability and translation of mRNAs. miRNAs are transcribed by RNA polymerase II as part of capped and polyadenylated primary transcripts (pri-miRNAs) that can be either protein-coding or non-coding. The primary transcript is cleaved by the Drosha ribonuclease III enzyme to produce an approximately 70-nt stem-loop precursor miRNA (pre-miRNA), which is further cleaved by the cytoplasmic Dicer ribonuclease to generate the mature miRNA and antisense miRNA star (miRNA*) products. The mature miRNA is incorporated into a RNA-induced silencing complex (RISC), which recognizes target mRNAs through imperfect base pairing with the miRNA and most commonly results in translational inhibition or destabilization of the target mRNA. The RefSeq represents the predicted microRNA stem-loop. [provided by RefSeq, Sep 2009] (NCBI Entrez Gene Database, 100302261)
Link: http://www.targetscan.org/cgi-bin/targetscan/vert_70/targetscan.cgi?mirg=hsa-miR-1910
